# GO0042407 cristae formation

Organism: Homo sapiens
Source: miEAA, miRWalk GO mature

microRNAs (14):
hsa-miR-10a-5p, hsa-let-7c-5p, hsa-miR-331-3p, hsa-miR-335-5p, hsa-miR-193b-3p, hsa-miR-26b-5p, hsa-miR-877-3p, hsa-miR-1-3p, hsa-miR-652-3p, hsa-miR-484, hsa-miR-15a-5p, hsa-miR-125a-5p, hsa-miR-16-5p, hsa-miR-296-3p
